ISL1 (ISL LIM homeobox 1)
Homo sapiens, ChEA3, ARCHS4 co-expression library

Content: the 300 genes whose expression follows the factor's most closely across public RNA-seq samples

Co-expressed genes (300):
SCG5, CHGB, SLC30A8, GCG, SCGN, PCSK2, TM4SF4, TTR, NEUROD1, CPE, ERO1B, RFX6, SCG2, HEPACAM2, QPCT, SCG3, PAX6, PTPRN, ELAPOR1, NAA20, RIN2, FAP, GAD2, PAM, TUSC3,
KCNK16, SSR4, PEMT, RAB3B, CYSTM1, TPD52, ENPP2, ABCC8, TMEM176B, DNAJC12, ARFGEF3, GC, SLC38A4, RGS4, MYO3A, G6PC2, PAPSS2, SLC7A8, AKAIN1, KCNMB2, TMEM59, UCN3, PLCXD3, KCNA5, PARM1,
SEC11C, SLC7A2, BEX1, CD99, GPX3, NOL4, FFAR1, MOB1B, GCH1, FXYD2, SAR1B, NKX2-2, GPR119, PCSK1, TMED4, TMOD1, CFC1, HMGCLL1, CFC1B, SEC22B, TSPYL1, FAM174B, MTMR7, SYNGR4, CASR,
PALS2, TMEM61, ELL2, PDX1, FXYD6-FXYD2, SIM1, CNTN4, PCSK1N, PTPRN2, RIMBP2, CACNB2, RNASEK, GLS, CEP126, GNAS, SCGB2A1, LOXL4, MBOAT4, ENPP5, SST, TTC8, A1CF, PTEN, PAK3, EDN3,
WNT4, ERLN, PDK4, ENTPD3, SLC16A12, SLC41A2, ST18, BEX2, ANXA7, LRP11, HADH, ICA1, USH1C, RPH3AL, TENT5A, GHSR, CRYBA2, ZDHHC2, SERTAD4BP, TTC39A, F10, TMEM14A, ST8SIA3, TMEM236, ARHGAP1,
RRAGD, VWA5A, FEV, KCNK3, CNTN1, AMER3, CXXC4, ARX, TVP23B, NR0B1, NKX6-1, TMEM176A, VWA5B2, TSPAN2, ATP6AP2, RIPPLY2, ABCA5, SMIM24, RIIAD1, TUNAR, PFKFB2, KCNH6, MAN1A1, CADPS, CMTM8,
SSR1, C2CD4A, CPNE8, CD46, FAM76A, SSTR3, DZIP3, KCNJ6, REEP3, PLCE1, SMIM22, CHST9, SHISAL2B, SLC7A14, INS, GOLM2, MRLN, MCOLN3, CDC42BPA, GNAI1, TMEM17, ASXL3, DACH1, EGR4, SAMD5,
DYNLT3, SSTR1, NEURL1, SYNJ2BP, GIPR, LIN7C, CNNM1, ATP6V1D, BMP5, FAM167A, KL, PHTF2, SERTM1, GABRB3, THAP5, TMX4, SCOC, SPINT2, LCLAT1, SLC35G2, ARL1, SSX2IP, PPY, INSM1, SLC36A4,
CSNK1A1, DNAJC3, RAP1GAP2, ALDH1A1, CBX6, GNG4, HOOK1, RCAN2, HSD17B14, PRELID3B, MEIS2, POU6F2, EGFEM1P, PCDH17, GCK, ZKSCAN1, RAB3C, SYT14, TMEM33, ACVR1C, WFS1, KCNB2, UNC79, MRAP2, ENAM,
PRXL2C, IER3IP1, KIAA0319, RGS9, TRIQK, EPCAM, EDARADD, TMEM196, HS6ST3, MAFB, TOM1L1, SLC39A9, C2CD4B, BEX4, RGPD5, NBDY, CDS2, RCAN3, USP2, RAI2, FAM222A, FAR2P2, ELAVL4, SYT7, FNDC3A,
GOLT1A, SEZ6L, KLHL42, PNPO, IAPP, MAP3K15, SNRPN, SPCS1, PTPN20, MARVELD2, APH1B, PPY2P, ATP6V1G1, TMEM200A, PCBD1, CYP4V2, PIGP, STX1A, EPHX2, YIPF6, SLC2A13, TMED6, CDC50B, EYA3, GAS2,
KCNC4, PHKG1, TLK1, SPAG16, LMBRD1, PLAGL1, SGCE, PTPN3, BSCL2, SLC25A34, PDXDC2P, PDE3B, MNX1, GCNT4, RIMS2, PPP1R9A, TMED8, NUPR2, HCFC2, EML5, BEX5, PER2, GRIA3, LMO1, ETNK1
